Organism: Saccharomyces cerevisiae S288C
Source: Saccharomyces Genome Database phenotype annotations

Genes whose perturbation gives this phenotype (11):
- CDC73 (Cdc73p): null, classical genetics, moderately sensitive with 40-60% survival, compared with 8% cell death in wt cells PMID:34156070
- CTA1 (catalase A): null, classical genetics, highly sensitive with <40% survival, compared with 8% cell death in wt cells PMID:34156070
- DUN1 (serine/threonine protein kinase DUN1): null, classical genetics, moderately sensitive with 40-60% survival, compared with 8% cell death in wt cells PMID:34156070
- MRE11 (MRX complex nuclease subunit): null, classical genetics, highly sensitive with <40% survival, compared with 8% cell death in wt cells PMID:34156070
- RAD1 (ssDNA endodeoxyribonuclease RAD1): null, classical genetics, moderately sensitive with 40-60% survival, compared with 8% cell death in wt cells PMID:34156070
- RAD51 (recombinase RAD51): null, classical genetics, moderately sensitive with 40-60% survival, compared with 8% cell death in wt cells PMID:34156070
- RAD54 (DNA-dependent ATPase RAD54): null, classical genetics, moderately sensitive with 40-60% survival, compared with 8% cell death in wt cells PMID:34156070
- SGS1 (ATP-dependent DNA helicase SGS1): null, classical genetics, highly sensitive with <40% survival, compared with 8% cell death in wt cells PMID:34156070
- SOD1 (superoxide dismutase SOD1): null, classical genetics, highly sensitive with <40% survival, compared with 8% cell death in wt cells PMID:34156070
- SUB1 (chromatin-binding transcription coactivator SUB1): null, classical genetics, highly sensitive with <40% survival, compared with 8% cell death in wt cells PMID:34156070
- TSA1 (thioredoxin peroxidase TSA1): null, classical genetics, highly sensitive with <40% survival, compared with 8% cell death in wt cells PMID:34156070

Phenotype: resistance to chemicals: decreased (paclitaxel)
Parent terms: is a resistance to chemicals: decreased
